GO term: pronephros development
Species: Gallus gallus
Database: Gene Ontology annotations
Description: The process whose specific outcome is the progression of the pronephros over time, from its formation to the mature structure. In mammals, the pronephros is the first of the three embryonic kidneys to be established and exists only transiently. In lower vertebrates such as fish and amphibia, the pronephros is the fully functional embryonic kidney and is indispensable for larval life.
Identifier: GO:0048793
Synonyms: pronephric kidney development
Parent terms: is a kidney development
Child terms with annotated genes: pronephric nephron development (2); pronephros morphogenesis (1)
Aspect: biological process
Evidence codes: IBA biological aspect of ancestor; IEA electronic annotation

Genes annotated directly (4):
- HNF1B (HNF1 homeobox B): involved in, IEA
- LHX1 (LIM homeobox 1): involved in, IEA
- OSR1 (odd-skipped related transciption factor 1): involved in, IBA; IEA
- OSR2 (odd-skipped related transciption factor 2): involved in, IBA

Further genes annotated to more specific terms (1):
SEC61A1
